Organism: Rattus norvegicus
Source: Alliance of Genome Resources disease annotations
Evidence codes: IEA electronic annotation

Associated genes (1):
- Syt14 (synaptotagmin 14): implicated via orthology, IEA based on SYT14 (Hsa)

Disease: autosomal recessive spinocerebellar ataxia 11
An autosomal recessive cerebellar ataxia that has material basis in homozygous mutation in the SYT14 gene on chromosome 1q32.
Identifier: DOID:0080063
Synonyms: SCAR11; SYT14-RELATED CONDITION
Parent terms: is a autosomal recessive cerebellar ataxia
